calcium ion transport
Macaca mulatta, Gene Ontology annotations

The directed movement of calcium (Ca) ions into, out of or within a cell, or between cells, by means of some agent such as a transporter or pore.

Identifier: GO:0006816
Synonyms: calcium transport
Parent terms: is a metal ion transport
Child terms with annotated genes: store-operated calcium entry (10); Golgi calcium ion transport (2); sarcoplasmic reticulum calcium ion transport (10); calcium ion import (28); calcium ion transmembrane transport (173); calcium ion export (3); calcium ion import into cytosol (17)
Aspect: biological process
Evidence codes: IBA biological aspect of ancestor; IEA electronic annotation; ISS sequence or structural similarity

Genes annotated directly (8):
- CACNB3 (calcium voltage-gated channel auxiliary subunit beta 3): involved in, IEA; IBA
- CCL3 (chemokine (C-C motif) ligand 3): involved in, ISS
- PKD1 (polycystin 1, transient receptor potential channel interacting): involved in, IBA; IEA
- RAMP1 (receptor activity modifying protein 1): involved in, IEA; IBA
- CATSPER1 (cation channel sperm associated 1): involved in, IBA; IEA
- RAMP2 (receptor activity modifying protein 2): involved in, IBA; IEA; ISS
- RAMP3 (receptor activity modifying protein 3): involved in, IEA; IBA
- CHRNA7 (cholinergic receptor nicotinic alpha 7 subunit): involved in, IBA; IEA; ISS

Genes annotated directly: involved in, IEA (45):
ATP2A1, ATP2A2, ATP2A3, ATP2B1, ATP2B2, ATP2C1, ATP2C2, CACNA1D, CACNA1S, CACNA2D1, CACNG1, CACNG2, CACNG3, CACNG4, CACNG5, CACNG6, CACNG7, CACNG8, CALCRL, CCL5, CCL8, CCR1, CCR5, CDH23, GHITM,
ITPR1, ITPR2, ITPR3, KCNN4, LETM1, PANX1, PKD2, RYR1, RYR2, RYR3, SLC24A1, SLC30A1, SLC30A10, SLC8A1, SLC8A2, SLC8A3, TMEM165, TRPV4, TRPV5, TRPV6

Genes annotated directly: involved in, IBA (29):
- HTR3B (5-hydroxytryptamine receptor 3B)
- CHRNB1 (cholinergic receptor nicotinic beta 1 subunit)
- ANXA6 (annexin A6)
- CHRNG (cholinergic receptor nicotinic gamma subunit)
- HTR3E (5-hydroxytryptamine receptor 3E)
- CHRNA2 (cholinergic receptor nicotinic alpha 2 subunit)
- CHRNA6 (cholinergic receptor nicotinic alpha 6 subunit)
- CHRNE (cholinergic receptor nicotinic epsilon subunit)
- CHRNB2 (cholinergic receptor nicotinic beta 2 subunit)
- CHRNB4 (cholinergic receptor nicotinic beta 4 subunit)
- HTR3C (5-hydroxytryptamine receptor 3C)
- CHRNA9 (cholinergic receptor nicotinic alpha 9 subunit)
- CHRND (cholinergic receptor nicotinic delta subunit)
- A0A1D5QXE5
- TRPM7 (transient receptor potential cation channel subfamily M member 7)
- CHRNA10 (cholinergic receptor nicotinic alpha 10 subunit)
- TRPM6 (transient receptor potential cation channel subfamily M member 6)
- HTR3A (5-hydroxytryptamine receptor 3A)
- CACNB4 (calcium voltage-gated channel auxiliary subunit beta 4)
- LOC719678
- CHRNA5 (cholinergic receptor nicotinic alpha 5 subunit)
- CHRNA4 (cholinergic receptor nicotinic alpha 4 subunit)
- CHRNA1 (cholinergic receptor nicotinic alpha 1 subunit)
- TRPM1 (transient receptor potential cation channel subfamily M member 1)
- TRPM3 (transient receptor potential cation channel subfamily M member 3)
- CACNB1 (calcium voltage-gated channel auxiliary subunit beta 1)
- CHRNA3 (cholinergic receptor nicotinic alpha 3 subunit)
- CHRNB3 (cholinergic receptor nicotinic beta 3 subunit)
- CACNB2 (calcium voltage-gated channel auxiliary subunit beta 2)

Further genes annotated to more specific terms (136):
MAIP1, CACNA1C, CHERP, P2RX4, ATP2B3, STIMATE, CACNA2D2, PLCH1, F6ZX97, ORAI1, TRPM5, GP1BB, TRPA1, SCN11A, SLC8B1, TPCN2, PKDREJ, JPH1, GRIN2D, TRPC7, ATP2B4, PLCB2, SLC25A23, STIM1, CCL21,
JPH3, AFG3L2, EDNRA, PLCL1, HTR2A, MCOLN1, CCL19, IBTK, ORAI2, GRIN2C, MICU2, P2RX3, ANO6, TRPV2, PLCB3, MICU1, LOC708234, GRIN2A, CACNA2D3, P2RX7, SLC24A2, CACNA1H, HUS1, TMEM38B, PLCH2,
TRPV1, PLCB4, TRPM4, P2RX1, ITGAV, TRPM2, TMEM38A, HTR2C, TMBIM4, PKD1L3, P2RX5, P2RX2, FAIM2, SMDT1, CACNA1G, CACNA1F, TRPC3, TRPC5, TMEM37, TRPV3, GP5, WNT3A, MICU3, JPH4, CACHD1,
CACNA1I, CCR7, CATSPER4, TMEM65, GRIN2B, PLCG1, LCK, TMBIM1, TRPC4, MCUB, PTPRC, SRL, MCUR1, CALHM2, OPRM1, TRPC6, SLC24A3, HTR2B, MCU, SLC24A4, CACNA2D4, CACNA1B, PLCB1, ERO1A, SLC35G1,
TRPM8, TMC1, TMBIM6, CRACR2A, P2RX6, JPH2, NOL3, F2R, TMCO1, TRPC1, CACNA1A, PKD2L1, MCOLN2, EDNRB, SLC24A5, GCK, GAS6, PLCL2, LOC114669859, TRPC2, DDIT3, EDN1, LETM2, MCOLN3, MS4A1,
ORAI3, TMC2, GP9, SLC25A12, CRACR2B, STIM2, PLCE1, CATSPER3, GRIN1, CACNA1E, PLCG2
